Organism: Homo sapiens
Source: ChEA3 tissue library, adipose
Content: genes co-expressed with the factor in samples of this tissue

Co-expressed genes (300):
C5orf63 CTC-260F20.3 FAM151A PKD2L1 PNPO CLPB FDXR ATP5F1AP2 HSPA8P8 EEF1GP1 RP11-234B24.6 AL021546.6 RP11-500M8.7 SACK1A ATP5F1EP2 ZNF354B POLR1E RXRG UGT1A4 XPNPEP1 MRPL30 WDR3 STARD7 AL513412.1 GAS2L2
ACSF2 BEST1 AFG3L2 WDR74 RP4-765C7.2 ANKRD19P CCDC134 KCNK7 AQP11 NR1H3 SLC39A9 ACY1 RP11-1012A1.4 ZNF485 CDKN1A UNC13B AC114755.7 YARS2 WDR49 TRIM35 EBP UQCRFS1P1 HAVCR1 RP11-613M10.8 UROS
EIF4A1P4 KLHL18 C19orf67 MRPS16 HSPA8P9 TMEM135 FAM86GP LETM1P2 LRBA NECAP1 RP11-278L15.6 CLMN SLC2A6 AP000350.10 EI24 FCRLA RP11-589F5.4 AKR1E2 LGALS12 FRRS1 ESRRA PCCB HADHA CLTCL1 RP11-231P20.6
HSPA8P5 PRORP FOCAD FNDC4 STK26 ATP5PD CIAPIN1 C1QBP TALDO1 HSP90AB2P EARS2 ZNF124 RP11-371A22.1 CYCSP45 FBXO22 AP5S1 ALAS1 AP3B2 GATC MRPS27 SLC25A1 CIDECP1 RP5-994D16.12 NUDT4B NUDT4P2
CTD-2184D3.1 RP11-134F2.7 SLC7A5P2 SLC9A6 RRP9 PCYT2 ZSCAN5A HSPA8P1 PDE1B DDX49 DUS2 FASTKD5 CLCA2 SLC25A52 LARS2 DNAI3 GRPEL1 TMX2 LETM1 ZNF79 EEF1A1P22 RP11-557J10.3 RAP1GDS1 APOC1P1 FRMD8
RP11-889L3.4 BSCL2 TIMM22 JMJD4 ZNF132 SLC7A6 PRPSAP2 PDSS1 INGX RPL39P5 PAICSP1 NCR3LG1 TMX2P1 FASTKD4 STEEP1 RP11-573D15.1 QRICH2 ERCC8 GBE1 RPL7L1P3 GCAT GLYCTK SIL1 MRPS36P1 UQCRHL
MCRIP2 TMT1A OLAH AC007325.3 AC023491.1 RP11-771F20.1 ZMAT5 FCRLB MDM2 HACD1 SLC25A51 MTFP1 VANGL1 SNX29P1 MRM3 MMAB NRSN1 RP11-651P23.4 CABP7 PRELID1P1 APOL2 ASS1P9 MPC2 RP11-728K20.1 TRPM1
KLHDC8B ATG16L1 ASCC3 CTA-351J1.1 TRUB2 AL109923.1 ARMC10P1 FAR2 CITED1 PRKAR2A SHC1 MARS2 PHB1 SNX19P2 ACAT2 PPEF2 RAC3 COX10 NDUFB1 STK32C COG4 PLCXD1 DDIT4L TP53RK C22orf15
GSTZ1 GAMT TTI1 DAOA TMIGD2 HOMEZ PLA2G10 ATP5PB APRT LSMEM2 NME1 RPS3AP44 FHAD1 HEATR3 SUMO1P3 VDAC2 ACOT8 HSPA8P7 ARMC8 AC127070.1 CAMK1 RPS4XP22 MTFMT DDB2 PANK1
RPS2P32 NSDHL AOC2 COQ9 H3C4 ABHD15 H2BP1 CPB2 RBMXL1 MIEF1 SNX19P3 HSD17B4 FNDC11 ABCC11 FBXO46 EEF1A1P36 MTRNR2L8 ACAD8 AARS2 ASS1 LRRN4CL ACSL5 SPG7 OXSM SLC25A13
FARS2 ZBTB3 RPS10-NUDT3 RTL9 AC004556.1 GLRX2 ZBTB42 TM7SF3 RP11-302I18.1 MKNK2 MVK EIPR1 ADISSP MRPL30P1 RP11-111H13.1 ZNHIT1 CTD-2073O6.1 RSPH9 PMS2P7 EXOSC4 PRSS50 CHP1 MTRNR2L4 RP11-79P5.10 NCAPD2P1
SHBG LLFOS-48D6.2 HSPA4L CAMSAP1 STK39 NUDT19 CASP7 KLHL10 INTS4 HOXB6 AEN VPS37D PPP1R14BP3 RP1-273G13.1 RPS3AP49 FITM2 RPL13AP3 PYCR3 EEF1A1P3 FLVCR2 NUGGC ISOC2 ZFR2 SLC25A20 RP11-382M14.1

Transcription factor: ZNF3 (zinc finger protein 3)
